Organism: Mus musculus
Source: miRecords validated targets

Validated targets (1):
- Slc7a1 (solute carrier family 7 (cationic amino acid transporter, y+ system), member 1): PMID 17179747

microRNA: hsa-miR-122
